Organism: Sus scrofa
Source: Gene Ontology annotations
Aspect: biological process
Evidence codes: IEA electronic annotation

Genes annotated directly (1):
- GATM (glycine amidinotransferase): involved in, IEA

Further genes annotated to more specific terms (3):
- ACTN3 (actinin alpha 3)
- CFLAR (CASP8 and FADD like apoptosis regulator)
- MYOG (myogenin)

GO term: muscle atrophy
A process, occurring in the muscle, that is characterized by a decrease in protein content, fiber diameter, force production and fatigue resistance in response to different conditions such as starvation, aging and disuse.
Identifier: GO:0014889
Parent terms: is a muscle adaptation
Child terms with annotated genes: striated muscle atrophy (3)
